# choriogonadotropin hormone binding

Organism: Homo sapiens
Source: Gene Ontology annotations
Aspect: molecular function
Evidence codes: IEA electronic annotation; ISS sequence or structural similarity

Binding to choriogonadotropin hormone, a heterodimer, with an alpha subunit identical to that of luteinizing hormone (LH), follicle-stimulating hormone (FSH) and thyroid-stimulating hormone (TSH), and a unique beta subunit.

Genes annotated directly (1):
- LHCGR (luteinizing hormone/choriogonadotropin receptor): enables, ISS; IEA

Identifier: GO:0038106
Synonyms: chorionic gonadotrophin binding; chorionic gonadotropin binding
Parent terms: is a hormone binding
